neurofilament bundle assembly
Rattus norvegicus, Gene Ontology annotations

The assembly of neurofilaments into bundles, in which the filaments are longitudinally oriented, with numerous crossbridges between them. Neurofilament bundles may be cross-linked to each other, to membrane-bounded organelles or other cytoskeletal structures such as microtubules.

Identifier: GO:0033693
Synonyms: NF bundle assembly
Parent terms: is a intermediate filament bundle assembly
Aspect: biological process
Evidence codes: IBA biological aspect of ancestor; IDA direct assay; IEA electronic annotation; ISO sequence orthology

Genes annotated directly (3):
- Nefh (neurofilament heavy chain): involved in, ISO
- Nefl (neurofilament light chain): involved in, IDA PMID:7721944; IBA; IEA; ISO
- Nefm (neurofilament medium chain): involved in, IDA PMID:7721944; IBA
